lateral element assembly
Arabidopsis thaliana, Gene Ontology annotations

The cell cycle process in which lateral elements are formed. Axial elements form a proteinaceous core between the two sister chromatids of each chromosome; the two axial elements then connect along their entire lengths by fine fibers known as transverse filaments, forming the lateral elements.

Identifier: GO:0051878
Parent terms: is a cellular component assembly; is a meiotic cell cycle process; part of synaptonemal complex assembly
Aspect: biological process
Evidence codes: IMP mutant phenotype

Genes annotated directly (1):
- ZYP1a (Myosin heavy chain-related protein): involved in, IMP PMID:36504011
